Organism: Arabidopsis thaliana
Source: Gene Ontology annotations
Aspect: molecular function
Evidence codes: IBA biological aspect of ancestor; IEA electronic annotation

Genes annotated directly (1):
- NUDX1 (nudix hydrolase 1): enables, IEA; IBA

GO term: 8-oxo-7,8-dihydrodeoxyguanosine triphosphate pyrophosphatase activity
Catalysis of the reaction: 8-oxo-7,8-dihydrodeoxyguanosine-triphosphate (8-oxo-dGTP) + H2O = 8-oxo-7,8-dihydrodeoxyguanosine phosphate (8-oxo-dGMP) + diphosphate. 8-oxo-dGTP is the oxidised form of the free guanine nucleotide and can act as a potent mutagenic substrate for DNA synthesis causing transversion mutations. 8-oxo-dGTPase hydrolyses 8-oxo-dGTP to its monophosphate form to prevent the misincorporation of 8-oxo-dGTP into cellular DNA.
Identifier: GO:0035539
Synonyms: 8-oxo-7,8-dihydro-2'-deoxyguanosine 5'-triphosphate pyrophosphohydrolase activity; 8-oxo-7,8-dihydro-deoxyguanosine triphosphate pyrophosphatase activity; 8-oxo-7,8-dihydrodeoxyguanosine triphosphatase activity; 8-oxo-dGTP pyrophosphohydrolase activity; 8-oxo-dGTPase activity
Parent terms: is a nucleoside triphosphate diphosphatase activity
